Transcription factor: ZNF491 (zinc finger protein 491)
Species: Homo sapiens
Database: ChEA3 tissue library, other lower GI
Content: genes co-expressed with the factor in samples of this tissue

Co-expressed genes (300):
ZNF354C, CCNJ, EFCAB7, ZBTB26, ZNF624, NFYB, ZDHHC17, TIGD7, GNPDA2, RP3-382I10.7, ZNF25, ZBTB33, TAS2R20, SMARCAD1, EPM2AIP1, ZNF300, B3GALNT1, CRYZP1, TUBE1, ZFP1, TAF5, BMI1, FKTN, TRAPPC13, BBS10,
POT1, BCLAF1, CGGBP1, ERGIC2, MANEA, MTX3, BIVM, DCAF17, IMPACT, DDX20, TRAPPC6B, AC008914.1, ETAA1, ZNF112, SPATA31H1, CHIC1, HECTD2, SLC25A36, FBXO11, RP3-468K18.6, ATG4C, QKI, ZBTB6, TIA1, TAS2R14,
ZNF449, CARF, SFPQ, PIGK, PEX3, CASD1, VN1R81P, CEP85L, TRUB1, RBAK, SRSF10, ELOCP19, RCBTB2, IFT80, C18orf54, NAP1L3, RP11-526D8.11, ZNF443, RIOK2, MSANTD2, CALM2P2, LRRC40, RBM26, PCDHB12, ELMOD2,
TRIM23, RP11-835E18.4, FAM76B, CTC-493P15.2, UBA5, ZNF117, ABCA11P, XPO1, CATSPERE, ZHX1, POLI, CTD-2623N2.3, EIF3EP1, ZNF146, INTS6L, NXT2, RWDD4, GOPC, ZNF879, AACSP1, INTS2, PRKD3, FAM13B, AC069282.6, RP11-192M23.1,
MBLAC2, ZNF84, ACSBG2, DIMT1, TRPC1, RPE, ZNF181, SOCS4, SMIM13, PHTF1, RBBP9, LZTFL1, NEDD1, ZNF260, ARL1, ZNF17, RIMOC1, ZNF92, PTAR1, SMAD5, HLTF, FAM8A1, RANBP6, IPO7, RB1,
CCDC82, CCDC14, RP11-686D22.3, RNF139, G2E3, TMEM263, RNF146, ZBED8, GPR180, HAUS6, PGBD1, PDE6C, CPSF6, TRMT1L, THOC1, PPP4R1L, GABPA, ZNF184, DPY19L2P1, DCUN1D4, ZNF781, RMP64, ZNF510, TOP2B, ZNF770,
MTFR1, TMX3, YTHDC2, ZNF180, RFX3, SLC22A15, TTC14, GPR85, TMEM106B, DCLRE1A, ZNF107, DDX6, DCAF16, RBM18, CTD-2561J22.2, LYSMD3, PATE2, SMARCA5, ZXDB, FIGNL1, DDX17, CDH12P2, RP11-611L7.2, ZFP69, RP11-210N13.1,
MBTD1, PRDM10, PRPS1P2, TAF1A, GTF2A1, TIPRL, ZFP2, TNPO1, FGFR1OP2, STAM2, FRS2, WDR36, RP11-777F6.3, ZNF670, ZNF732, BORA, RP13-210D15.8, KATNAL1, CTAGE7P, SCRN3, RP11-382D8.3, FBXO3, GTF2IP9, ZNF709, ZNF182,
SLC25A40, RCOR3, NOXRED1, INPP5F, IGIP, VN1R83P, PCMTD2, ZNF441, YIPF6, TRIM60P18, WDSUB1, MAPK8, OXR1, LPAL2, MIB1, ALG6, GYPE, DSCC1, PURB, FOXD4L5, ZFP28, ZNF24, MYSM1, SAMTOR, BPNT2,
CNOT6, RCHY1, LEMD3, ATAD1, CTD-2248H3.1, RP11-724O16.1, ZNF326, OSBPL8, ARL13A, SLC35A5, LIN9, NUP54, FAR1, MSL2, PPP2R5E, FCF1P2, SLC25A46, PAN3, AC008746.5, ZNF41, TRMT13, SYNCRIP, AC079753.4, ZNF572, SUV39H2,
ERVFRD-3, NUDT21, PRKAR1A, CPNE3, TMEM123, TRIM33, AGL, ZFP69B, MAP3K7, VN1R108P, ZNF654, RBM45, AC007000.10, SGPP1, MIS12, WDR26, RP11-110I1.5, RBM27, CBFB, TMEM184C, SMC6, ATF2, HCFC2, MAK16, SPIN3,
GLYAT, TAS2R6P, ZBED5, TMEM167A, GOLT1B, RP11-603J24.9, POLE2, FEM1C, ALG10B, PPP6C, KLHL9, RRM2B, HDAC2, UBE2E1, DZIP3, MARCHF5, PAIP1, ORMDL1, ZNF248, ZBTB1, ZNF887P, USPL1, PLEKHA8, MAP4K5, PRPF39
